Factor: Utf1 (undifferentiated embryonic cell transcription factor 1)
Species: Mus musculus
Database: ChIP-Atlas target genes
Method: ChIP-seq peaks within 1 kb of the transcription start site, averaged over public experiments; at most 1,000 genes are listed

Genes ranked by mean peak score (1000):
Sfi1, Dynlt1b, Hjurp, A730008H23Rik, Rab4b, Sspn, Mctp2, Dynlt2a2, Dynlt2a3, Tcte3, Ermard, Rps6ka2, Ermardl2, Aldh2, Ermardl1, Dux, Fut10, Tube1, Fam229b, Eef1akmt2, Cenpu, Stx18, Arnt, Net1, Depdc1a,
Fra10ac1, Mcc, Lactb2, Pstk, Atp6v0a1, Palld, Faah, Nphp3, St7, Cryl1, Htr5a, Lman1, Entpd7, Pcca, Lars2, Ints8, Kcnj2, Cgrrf1, Hdhd3, Cpt2, Them4, Kansl3, Tmem181a, Cyp20a1, Dnajc19,
Dhdds, Snrpa1, Agl, Btbd3, Ipo8, Gne, Pcnx4, Pdhx, Mavs, Apip, Arhgap18, Stard4, Hmox2, Sarnp, Ormdl2, Cyb5b, Zfp660, Pisd, Mtg1, Zfp748, Gm33989, Rnf113a2, Nedd9, Smarca5, Cat,
Rnf141, Acer3, Ggct, Mapre2, Oasl1, Dlat, Rrs1, Lrrc20, Pcgf3, Ccdc34, Zfp37, Thoc1, Rdh13, Rab14, Clybl, Glrx3, Klhl36, Prdm1, Slc41a2, Smyd4, Rpa1, Perp, Cpe, Syn3, Slc31a1,
Fkbp15, Eif2ak2, Pts, Arhgap17, Adpgk, Pnpla7, Mrpl41, Anxa4, Mapk1, Insr, Jak1, Gins3, Bsdc1, 1810055G02Rik, Golga7, Phaf1, Accs, Rc3h1, Clvs1, Atp10d, Syne1, Stat1, Zscan26, Opa1, Slc25a17,
Mrpl44, Exoc2, Sgms1, A430033K04Rik, Zfp119b, Sgo2a, Pdia5, Limk1, Atg4c, Miso1, Myo5c, Snx14, Cpox, Ttf2, Ermp1, Tmcc1, Actr3b, Tbc1d10a, Dennd6a, Alkbh3, Tnfrsf19, Ccdc66, Rubcn, Atosa, Chmp4c,
Usp14, Sacm1l, Zfp978, Fam219b, Eya1, Blvra, Aph1b, Srp54c, Srp54b, Nup54, Lyn, Tnfaip8, Saraf, Lrrc57, Haus2, Zfp87, Rnf7, Mrps28, Pls1, Hint3, Znhit6, Trub1, Hacl1, Btd, Brf1,
Serac1, Pex3, Gtf2h5, Adat2, Zfp874b, Swap70, Zfp781b, Slc27a2, Map2k4, Gm3055, Ube2t, Slc35f2, Rph3a, Metap1d, Bicd1, Spred1, Rps6ka5, Cntrl, Acot2, Uvssa, Tnfrsf22, Chgb, Sec11a, Naaa, Mrpl39,
Sesn1, Chid1, Skic8, Napepld, Gfod2, Ndufc2, Clcn3, Mlkl, Kif1b, Tmem175, Stard9, Ptpn4, Or2i1, Gak, Usp8, Plgrkt, Mcur1, Eif2ak4, Bloc1s5, Fbxw7, Eif2b3, Lss, Aatf, Tsen15, Glb1l2,
Dis3l, Mrm3, Glod4, Rbm18, Mrrf, Kyat3, Hagh, Fahd1, Pole2, Clspn, Rnaset2b, Rnaset2a, Mycbpap, Lca5, Ggcx, Ppp1r3c, Traf5, Katnal1, Rnf144b, Pigg, Ipp, Tbc1d14, Rhoj, Crot, Thsd1,
Snap29, Pi4ka, Mthfs, Mfsd8, Gm2a, Dcp1a, Mob1a, Itgb1bp1, Cpsf3, Zfp799, Scin, Mknk1, Hibadh, Qtgal, Adar, Dele1, Zfp382, Tfrc, Sel1l, Lrrcc1, Actr5, Rasl12, Hmgxb3, Fgl2, Dennd10,
Api5, Tmem126b, Rbm6, Bckdhb, Bcar3, Tmem205, Slc2a13, Rexo2, Ifngr1, Ccdc159, Zfp963, Tppp, Psph, Ndrg3, Ncoa4, Fam227b, Dtwd1, Cct6a, Tec, BC024063, Pcbp2, Fbrsl1, Abhd18, Stom, Ivd,
Matcap2, Eral1, Prorsd1, Gpr75, Cmtr2, Axin1, Arl14ep, Tnfrsf21, Slco4a1, Pole4, Phkb, Msmo1, Itfg1, Zfp959, Zfp637, Xrn1, P2rx5, Mrps15, Klhl25, Dpysl3, Gja10, Cep72, Cd302, Imp3, Angel2,
Adgra1, Mpv17l, Bbs10, Angel1, Aldh3a2, Rbm33, Map3k3, Hpgd, Tbccd1, Papolg, Mthfsl, Focad, Dnajb11, Vps29, Rad9b, Hmgcr, F11r, Pfkm, Mib1, Zup1, Zfp597, Gpn3, Fam216a, Eps15, Creld2,
Alg12, Rhot1, Tagap1, Neu3, Fam120b, Commd2, Zkscan16, Rel, Sdha, Ppp2r3a, Gphr, Ccdc127, St6galnac3, Nipa2, Med17, Ints10, Dusp12, Commd1, Sec61a2, Mtmr10, Capn7, Ubxn8, Pank2, Ola1, Nxpe3,
Ank2, Alad, Kif18b, Adgrv1, Zpbp2, Smim8, Pdss2, Mapkbp1, Dck, Cep128, Trpm3, Riox2, Ndufa12, Ly75, Nbeal1, Arsb, Rab40b, Hspa5, Rnaseh1, Pja2, Mtmr12, Fyn, Csgalnact1, Actr3, Bnip3,
Arhgap24, Tasp1, Svop, Nsun4, Zc3h15, Tmed4, Rad54l, Fn3krp, Ube2g1, Pik3c2a, Pfn4, Cyp2u1, Dtd1, Polr3k, Cyp2s1, Zdhhc16, Slc17a5, Exosc1, Erap1, Dpy19l4, Zfp82, Pgk1, Blmh, Pdk4, Pdcl3,
Efcab14, Stat2, Lpp, Armh4, Stard5, Sgo1, Rabl2, Fyttd1, Fsip1, Cmya5, Zzef1, Smim3, Gpat4, Gorasp2, Cyb5d2, Ctnnbl1, Acot5, Zc3hav1l, Tmod2, Ecsit, Gm10509, Dph5, Cnot8, Anxa5, 1810062G17Rik,
Nsfl1c, Map3k4, Yipf5, Tnfaip3, Slc37a2, Enpp1, Ppib, Boc, Aasdh, Zfp119a, Snx11, Prex2, Casp8ap2, Aco1, Psma1, Mmadhc, Fitm2, Cep295, Arhgap28, Stk32c, Slc35b3, Nucb2, Lrrc27, Tmem218, Rhobtb3,
Dguok, Ddit4l, Cep43, Ccdc30, Zfp873, Ttll5, Nipsnap3b, Luc7l, Erg28, Plpp1, P4ha1, Matn3, Pigu, Glt8d2, Cfap69, Zfp322a, Tcf24, Nfx1, Fam110a, Acot1, Rwdd3, Nfkbiz, Frmd4a, Csnk1g3, Creb3l2,
Washc2, Rhpn2, Amph, Sec23b, Paox, Farp2, Dnajb3, Zw10, Wdr70, Rab3gap1, Mterf1a, Gpsm2, Tsga10, Hecw1, Cyld, Zfp53, Zfp281, Rnf14, Commd10, Cep68, Vwc2l, Nop14, Necab1, Grk4, Zfp882,
Zfp212, Klhl18, Kif9, Siral2, Dynlt1f, Dynlt1c, Dock9, Anapc4, Snx19, Ncaph, Idi1, Fam98b, Wfs1, Tamm41, Irf6, Hexb, Cnpy1, Apmap, Usp18, Ttc38, Pms1, Ormdl1, Dtwd2, Cnot11, Cd109,
Alg14, Tlcd3a, Hsdl2, Gfm1, Caprin2, Gpx7, Gemin4, Faim, Drg1, Dbil5, Angptl4, Xpc, Ulk2, Setdb2, Nkapl, Lsm3, Gprin3, Gm45935, Cab39l, Arap1, Zbtb26, Ubr1, Tmem38b, Rabgap1, Hadhb,
Hadha, Akip1, Wwox, Slc16a10, Pigm, Mcf2l, Mccc2, Gcsh, Tdp1, Smu1, Rad1, Brix1, Rab23, Psmb2, Lgmn, Golga7b, Gm12258, Fktn, Asap2, Slc25a24, Ptpra, Il7, Heatr6, Bmyc, Lnpk,
Hsd17b4, Got2, Bud13, Tbl2, Rab33b, Prdm5, Odc1, Mocos, Edar, Prnp, Prn, Pde11a, Hsd17b12, Cpsf1, Cd38, Arl6ip5, Zfp866, P2rx4, Mfsd2b, Gm3488, Gadd45a, 1700016H13Rik, Sppl2a, Mtch1, Tpcn2,
Spdye4b, Rbak, Ostm1, Chn2, Agk, Tubg1, Sigmar1, Sergef, Retreg3, Ccdc117, Ube2f, Rubcnl, Rsph3b, Rpn1, Psen2, Zfp12, Rgs9, Rcn2, Nrbp1, Nek4, Myzap, Exosc3, Aldh9a1, Rgl1, Zfp956,
Rmc1, Rbfox2, Pik3r3, Peak1, Ntmt1, Hmg20a, Heatr5b, Gpatch11, Fbxo27, Aldh1b1, Anks3, Dnaaf8, Tbrg1, Lrig2, Inka2, Ercc4, Zfp148, Synj2bp, Sash1, Polr2d, S2bpcox16, Acot12, A830018L16Rik, Pinx1, Ano5,
Ankrd46, Tiprl, Sptbn1, Thsd7a, Ost4, Gm2237, Ccdc91, Caml, Aplp2, Stil, Hilpda, Fa2h, Cacng3, Tgfbrap1, Snx1, Naxe, Mtarc2, Eci2, Dicer1, Bbs5, AI597479, Med26, Gpr150, Gins4, Arpin,
Trpm6, Tmem41b, Dynlt2b, St6gal1, Pygb, Ppp1cb, Iffo2, Ctxnd1, Fbxo21, Acot4, Poglut3, Myl4, Msi1, Cdc27, Wdr11, Vcpkmt, Uqcrfs1, Mtfmt, Iah1, Erich1, Eprs1, Dclk1, Sec22a, Rab18, Nudt18,
Gnl2, Dennd2c, Zfp433, Tnip2, Slc16a14, Saysd1, Rnmt, Grem2, Gm32687, Mims1, Dennd6b, Trim35, Pkia, Mettl24, Ist1, Gfod1, Zfyve1, Ubxn2b, Trip4, Phtf1, Lipt2, Baiap2l1, Pigh, Pex11b, Kctd7,
Hycc1, Ctr9, Spc25, Sar1a, Ptcd2, Prorp, Mterf4, Mrps27, Dpf3, Csgalnact2, Zfp606, Rab27b, Mterf1b, Krabd3, Entpd6, Calb2, Sv2b, Nceh1, Hykk, Fuom, Esyt2, Engase, Abhd3, Ttc14, Rbm48,
Pstpip1, Pex1, Nipal4, Eogt, Dus2, Ddx28, Aldh1l2, Usp13, Syt7, Srp68, Plaat3, Neil3, Nae1, Iqsec3, Inpp4a, Gsn, Ca7, Birc2, Whamm, Usp53, Slc22a5, Mrps33, Hgs, Endov, Btbd9,
Arl16, Anxa11, A930018P22Rik, Traf3ip2, Ppp2ca, Malsu1, Dusp23, Calu, Utp25, Ptp4a1, Arb2a, Asmt, Usp43, Tspan15, Sidt1, Erlec1, Asb3, Agps, Chlsn, Zdhhc1, Usp3, U2af1, Tax1bp1, Suclg2, Stx11,
Slc18a1, Lrrk2, Ccdc138, Atp6v1b2, Zfp697, Slc18b1, Ppp2r5d, Hmcn1, Dnm3, Dnajc6, Clcc1, Borcs7, Prdm10, Mnd1, Decr1, Tbcd, Sgf29, Rad18, Nans, Efemp1, Diras2, Cyp51, Ccnc, Smyd5, Slc34a2,
Zfp39, Septin2, Pigk, Micu1, Ifnar2, Hdlbp, Gabrd, Dnajc1, Atxn7, Arhgef19, Arfgef3, Zfp944, Zfp758, Yif1b, Slc66a3, Plcl1, Mettl18, Mboat2, Golga1, Cox17, BC055324, Trip11, Rfc1, Ogfod3, Hexd,
Zfp105, Usp32, Prmt2, Fbxo7, Eef1akmt1, Disp1, Cox18, Adam22, Tacr1, Sc5d, Rab11fip5, Mrps9, Lrr1, Hmgcll1, Cdkl1, Tcaim, Ppp3ca, F2rl1, Crtc1, Cipc, Chrnb2, Cfap97, Abcb1b, Tsg101, Tal2,
Sh3bp5, Rraga, Ppat, Paics, Ndufa5, Galk2, Frmd5, Asb15, Zkscan7, Prrg4, Pdzd2, Nelfa, Mtx2, Gls, Gcc2, Dbr1, Nfrkb, Layn, Fcho2, Dync1i1, Bphl, Zfp101, Urgcp, Ncbp3, Map3k9,
Kiz, Ddx11, Zfp941, Zfp282, Nup133, Kdsr, Fam222b, Dnajb12, 4921524J17Rik, Xylb, Wdr91, Ube3c, Scg3, Sars1, P4hb, Kif15, Gpx3, Dnm2, Cox7a2, Cfap206, 1110059G10Rik, Igsf10, Gpc5, Gas2l3, Tmem80,
Sertad2, Osbpl9, Ndufs4, Mtbp, Mrpl15, Mrpl13, Khdc4, Gstt3, Gatad2a, Enpp4, Deaf1, Copb2, Ascc2, Arrdc1, Ap3b1, Rab39a, Ppic, Phlpp2, Nrdc, Nppc, Kdg4, Hint1, Gss, Erdr1x, Asf1b,
Washc1, Ufl1, Ssh2, Spryd7, Nsmce4a, Ndufb8, Ift57, Hyls1, Cyb5r4, Coq3, Slc25a32, Slc12a6, Ropn1l, Ralgapb, Lrrc61, Ebpl, Dcaf13, Asrgl1, Asah1, Zfp961, Zc3h18, Tuft1, Tmem70, Slc26a4, Ralb
